quinolinate metabolic process
Mus musculus, Gene Ontology annotations

The chemical reactions and pathways involving quinolinate, the anion of quinolinic acid, also known as 2,3-pyridinedicarboxylic acid.

Identifier: GO:0046874
Synonyms: quinolinate metabolism
Parent terms: is a dicarboxylic acid metabolic process; is a pyridine-containing compound metabolic process
Child terms with annotated genes: quinolinate biosynthetic process (5); quinolinate catabolic process (1)
Aspect: biological process
Evidence codes: ISO sequence orthology

Genes annotated directly (3):
- Qprt (quinolinate phosphoribosyltransferase): involved in, ISO
- Haao (3-hydroxyanthranilate 3,4-dioxygenase): involved in, ISO
- Acmsd (amino carboxymuconate semialdehyde decarboxylase): acts upstream of or within, ISO PMID:12140278

Further genes annotated to more specific terms (4):
Kynu, Htt, Ido1, Kmo
